alpha-2A adrenergic receptor binding
Gallus gallus, Gene Ontology annotations

Binding to an alpha-2A adrenergic receptor.

Identifier: GO:0031694
Parent terms: is a adrenergic receptor binding
Aspect: molecular function
Evidence codes: IEA electronic annotation

Genes annotated directly (2):
- ADRB1 (adrenoceptor beta 1): enables, IEA
- UCHL1 (ubiquitin C-terminal hydrolase L1): enables, IEA
